Gene list: LINC01044
Species: Homo sapiens
Database: Enrichr library lncHUB lncRNA Co-Expression
Set type: genes whose expression correlates most with the named gene across public RNA-seq samples
Resource: https://amp.pharm.mssm.edu/lnchub/

Genes (100):
PIPOX, UGP2, SPACA7, SLC22A25, CYP2A13, PLIN4, ARG1, LRRC3, CPB2, CYP8B1, CIDEC, PALMD, KLB, ABCG8, PXMP2, TRARG1, APOC3, PLIN1, CYP3A7-CYP3A51P, SLC25A15, AFM, ZNF735, CFHR2, LEP, LIPE,
CIDEA, RBP4, SLC22A7, STBD1, PRKAR2B, HAAO, SIK2, GPAM, LRRD1, SLC10A1, MASP2, CYP7A1, CYP51A1, ADH1A, INSIG1, F11, CD300LG, ABCB4, AGXT, MIP, SLC38A3, AQP7, GPLD1, TFR2, FAM47E-STBD1,
KCNJ8, F10, HPX, ITIH1, INHBC, SERPINC1, CYP3A7, GYG2, SERPIND1, FN3K, HJV, GPR146, GHR, ADH1B, DGAT2, AKR1D1, CDO1, GBP7, ACACB, ACOX2, F7, GPD1, PFKFB1, F13B, SARDH,
SDS, HAO1, ELMOD3, GYS2, FAH, C8B, TEX56P, HSD17B13, THRSP, FNDC5, CFHR1, A1BG, ADIPOQ, CD36, IL27, ECM2, KLKB1, PKLR, SLC19A3, SERPINA4, SLC22A1, G0S2, F9, HAGH, ELFN1
